Organism: Mus musculus
Source: miEAA, NPInter mature

microRNAs (3):
- mmu-miR-411-3p
- mmu-miR-379-5p
- mmu-miR-217-5p

microRNA set: NONMMUG032748
